Organism: Homo sapiens
Source: miEAA, GO Annotations indirect mature

microRNAs (41):
hsa-miR-3152-5p, hsa-miR-6832-3p, hsa-miR-646, hsa-miR-6867-3p, hsa-miR-124-3p, hsa-miR-7856-5p, hsa-miR-1304-3p, hsa-let-7c-5p, hsa-miR-98-5p, hsa-miR-4530, hsa-miR-3691-3p, hsa-miR-6836-3p, hsa-miR-4662b, hsa-miR-5008-5p, hsa-miR-34a-5p, hsa-miR-19a-3p, hsa-miR-4701-5p, hsa-miR-4647, hsa-miR-7108-3p, hsa-miR-1285-5p, hsa-miR-6847-5p, hsa-miR-4713-5p, hsa-miR-503-3p, hsa-miR-4426, hsa-miR-6829-3p,
hsa-miR-106a-5p, hsa-miR-6791-3p, hsa-miR-1207-3p, hsa-miR-3658, hsa-miR-6778-3p, hsa-miR-2355-5p, hsa-miR-6807-5p, hsa-miR-4258, hsa-miR-629-3p, hsa-miR-5699-5p, hsa-miR-194-5p, hsa-miR-874-5p, hsa-miR-6782-3p, hsa-miR-3934-5p, hsa-miR-552-3p, hsa-miR-4257

microRNA set: negative regulation of interleukin-1 production (GO:0032692)
